Organism: Bos taurus
Source: Gene Ontology annotations
Aspect: biological process
Evidence codes: IEA electronic annotation

Genes annotated directly (1):
- LTBR (lymphotoxin beta receptor): involved in, IEA

Further genes annotated to more specific terms (23):
- ADAM17 (ADAM metallopeptidase domain 17)
- AIRE (autoimmune regulator)
- BAP1 (BRCA1 associated deubiquitinase 1)
- CITED2 (Cbp/p300 interacting transactivator with Glu/Asp rich carboxy-terminal domain 2)
- CXCR5 (C-X-C motif chemokine receptor 5)
- FADD (Fas associated via death domain)
- FGF10 (fibroblast growth factor 10)
- FOXE1 (forkhead box E1)
- HAND2 (heart and neural crest derivatives expressed 2)
- HES1 (hes family bHLH transcription factor 1)
- LRP5 (LDL receptor related protein 5)
- LRRC17 (leucine rich repeat containing 17)
- NFKBIZ (NFKB inhibitor zeta)
- PCID2 (PCI domain containing 2)
- PTPRC (protein tyrosine phosphatase receptor type C)
- RET (ret proto-oncogene)
- RIPK3 (receptor interacting serine/threonine kinase 3)
- SBDS (SBDS ribosome maturation factor)
- SHH (sonic hedgehog signaling molecule)
- TCF21 (transcription factor 21)
- TGFB1 (transforming growth factor beta 1)
- TRAF3IP2 (TRAF3 interacting protein 2)
- ZBTB1 (zinc finger and BTB domain containing 1)

GO term: hematopoietic or lymphoid organ development
The process whose specific outcome is the progression of any organ involved in hematopoiesis (also known as hemopoiesis) or lymphoid cell activation over time, from its formation to the mature structure. Such development includes differentiation of resident cell types (stromal cells) and of migratory cell types dependent on the unique microenvironment afforded by the organ for their proper differentiation.
Identifier: GO:0048534
Synonyms: haematopoietic or lymphoid organ development; haemopoietic or lymphoid organ development; hemopoietic or lymphoid organ development
Parent terms: is a animal organ development; part of immune system development
Child terms with annotated genes: lymph node development (5); spleen development (9); mucosa-associated lymphoid tissue development (1); thymus development (9); bone marrow development (4)
